# GO0033588 elongator holoenzyme complex

Organism: Homo sapiens
Source: miEAA, miRWalk GO mature

microRNAs (12):
- hsa-miR-24-3p
- hsa-miR-1-3p
- hsa-miR-16-5p
- hsa-miR-17-5p
- hsa-miR-26b-5p
- hsa-miR-342-5p
- hsa-miR-93-3p
- hsa-miR-124-3p
- hsa-miR-296-3p
- hsa-miR-193b-3p
- hsa-miR-22-3p
- hsa-miR-92a-3p
